Structure: ABprpp
Species: Caenorhabditis elegans
Database: Alliance of Genome Resources curated wild-type expression
Description: embryonic cell
Identifier: WBbt:0006347
Parent terms: is a embryonic cell

Genes expressed here (19):
- ceh-13 (Homeobox protein ceh-13): (Nematoda Life Stage, in situ reporter) PMID:11820809; (Nematoda Life Stage, immunohistochemistry) PMID:10068646; 1 more
- ceh-43 (Homeobox domain-containing protein;Homeobox protein ceh-43): (Nematoda Life Stage, in situ reporter) PMID:11747075
- cnd-1 (Neurogenic differentiation factor 1): (Nematoda Life Stage, in situ reporter) PMID:10976055; (Nematoda Life Stage, in situ reporter) PMID:18587405
- egl-18 (Putative transcription factor egl-18): (Nematoda Life Stage, in situ reporter) PMID:11532911
- elt-6 (Transcription factor elt-6): (Nematoda Life Stage, in situ reporter) PMID:11532911
- glp-1 (glp-1/Notch intracellular domain): (Nematoda Life Stage, immunohistochemistry) PMID:8168128
- inx-3 (Innexin-3): (Nematoda Life Stage, immunohistochemistry) PMID:12679112
- mes-3 (Polycomb protein mes-3): (Nematoda Life Stage, immunohistochemistry) PMID:11729149
- mrg-1 (Mortality factor related protein 1): (Nematoda Life Stage, immunohistochemistry) PMID:17215300
- nhr-2 (Nuclear hormone receptor family member nhr-2): (Nematoda Life Stage, in situ reporter) PMID:9133437; (Nematoda Life Stage, immunohistochemistry) PMID:9133437
- plp-1 (Transcriptional activator plp-1): (Nematoda Life Stage, immunohistochemistry) PMID:19084000
- ref-1 (Regulator of fusion ref-1): (Nematoda Life Stage, in situ reporter) PMID:16376329
- scc-1 (Sister chromatid cohesion protein 1): (Nematoda Life Stage, immunohistochemistry) PMID:12808038
- sdz-33 (F-box associated domain-containing protein sdz-33): (Nematoda Life Stage, in situ reporter) PMID:15581881
- sdz-36 (SKN-1 Dependent Zygotic transcript): (Nematoda Life Stage, in situ reporter) PMID:15581881
- sdz-4 (F-box domain-containing protein): (Nematoda Life Stage, in situ reporter) PMID:15581881
- sun-1 (Sun domain-containing protein 1): (Nematoda Life Stage, immunohistochemistry) PMID:15100407
- ten-1 (EGF-like domain-containing protein;Teneurin-1;Tox-GHH domain-containing protein): (Nematoda Life Stage, in situ reporter) PMID:15936327
- unc-40 (Netrin receptor unc-40): (Nematoda Life Stage, in situ reporter) PMID:8861903
